# proteosome-associated autoinflammatory syndrome 2

Organism: Drosophila melanogaster
Source: Alliance of Genome Resources disease annotations
Evidence codes: IEA electronic annotation

A proteasome-associated autoinflammatory syndrome that is characterized by severe inflammatory neutrophilic dermatitis, autoimmunity, and variable immunodeficiency and that has material basis in heterozygous mutation in the POMP gene on chromosome 13q12.

Associated genes (1):
- Pomp (pomp): implicated via orthology, IEA based on POMP (Hsa)

Identifier: DOID:0060914
Synonyms: POMP-RELATED CONDITION; PRAAS2
Parent terms: is a autosomal dominant disease; is a proteasome-associated autoinflammatory syndrome
